[3-methyl-2-oxobutanoate dehydrogenase (lipoamide)]-phosphatase activity
Rattus norvegicus, Gene Ontology annotations

Catalysis of the reaction: H2O + O-phospho-L-seryl-[3-methyl-2-oxobutanoate dehydrogenase] = L-seryl-[3-methyl-2-oxobutanoate dehydrogenase] + phosphate.

Identifier: GO:0047385
Synonyms: branched-chain 2-keto acid dehydrogenase phosphatase activity; branched-chain alpha-keto acid dehydrogenase phosphatase; branched-chain oxo-acid dehydrogenase phosphatase activity
Parent terms: is a phosphoprotein phosphatase activity
Aspect: molecular function
Evidence codes: IEA electronic annotation; ISO sequence orthology; ISS sequence or structural similarity

Genes annotated directly (1):
- Ppm1k (protein phosphatase, Mg2+/Mn2+ dependent, 1K): enables, IEA; ISS; ISO
